Kinase: ILK (integrin linked kinase)
Species: Homo sapiens
Database: KEA3, GTEx.coexp library
Content: genes co-expressed with the kinase across GTEx samples

Co-expressed genes (299):
A2M-AS1, ABL1, ACOT9, ACTA2, ACTA2-AS1, ACTB, ACTG2, ACTN1, ACTN1-DT, ADAM33, ADAMTS9-AS1, ADAMTS9-AS2, ADAMTSL3, ADARB1, ADH5, AFAP1, ALDH1B1, AMIGO2, ANGPTL1, ANKS1A, ANO6, ANTXR2, AOC3, AOPEP, ARHGAP1,
ARHGAP10, ARHGEF17, ARHGEF25, ARHGEF39, ATL3, ATP2B4, ATP8B2, BAG2, BMPR1A, BTC, C1QTNF2, C1QTNF7, CACNA1C, CACNA1H, CALD1, CAMK2G, CAVIN1, CAVIN3, CBY1, CC2D2A, CCDC102A, CCDC107, CD151, CD27-AS1, CHMP3,
CLIC4, CNN1, COL4A2, COL6A2, COL8A2, CORO1C, CPED1, CPXM2, CRTAP, CRTC3, CSPG4, CSRP1, CTF1, CTPS1, CZIB, DACT3, DAPK3, DCHS1, DCP1B, DENND2B, DES, DHX35, DIP2C, DIXDC1, DMPK,
DNAJC13, DORIP1, DPYSL3, DSTN, DVL3, EFEMP2, EHBP1L1, EHD2, EMILIN1, EML1, ENAH, EOGT, ESD, ESYT2, FAM20B, FAT4, FBXL22, FENDRR, FERMT2, FGFR1, FILIP1L, FLNA, FOXF1, FOXF2, FOXP1,
FOXP2, FZD7, GEM, GJC1, GPC4, GPR161, GPR20, GPR21, GUCY1A1, HACD1, HAND2, HAND2-AS1, HECTD2, HEPH, HOXA2, HOXA3, HOXB2, HOXB3, HOXB4, HS1BP3, HSPG2, IGSF9B, INAFM2, INPP5A, IRAG1,
ITGA1, ITGA7, ITGA9, JAM3, JMJD8, JPH2, KANK2, KCNMA1, KCNMB1, KCNQ4, KCTD10, KIF7, KLHL23, KLHL42, LBR, LDLRAD2, LIMS2, LINC00857, LINC01278, LMOD1, LOXL1-AS1, LPP, LRCH2, LRRFIP1, LZTS2,
MAF1, MAFK, MAMDC2, MANBAL, MAPRE1, MARVELD1, MBNL1, MBNL1-AS1, MCAM, MED22, MEIS1, METTL24, MIR497HG, MOB2, MRGPRD, MRGPRF, MRGPRF-AS1, MSRB3, MUS81, MXRA7, MYADM, MYH11, MYL6, MYL9, MYLK,
MYO1C, MYOCD, NIBAN1, NME4, NR1H2, NRP2, NT5DC3, OPN1SW, OSBPL5, OSTM1, PACERR, PALLD, PARVA, PBX1, PCDH7, PCSK7, PDE3A, PDE5A, PDLIM7, PDZRN3, PDZRN4, PGM5, PKD2, PKIG, PLA2G2C,
PLEKHO1, PPP1CB, PPP1R12A, PPP1R12B, PPP1R12C, PPP1R14A, PRDM11, PRICKLE2, PRKG1, PRSS23, PRUNE2, PTGIS, PTMS, RAB23, RAB34, RAMP1, RAP1A, RASL12, RASSF3, RBPMS, RBPMS2, RNF150, RNF216, RNF216-IT1, ROCK1,
ROR2, RRAS, RRP8, RSU1, RTL3, RTL8B, S1PR3, SCMH1, SEC23A, SELENOM, SEMA3A, SERTAD4-AS1, SETBP1, SETD1B, SH3BGRL, SIX5, SLC12A4, SLC39A13, SLMAP, SMC2-DT, SMIM10, SMTN, SNAPC2, SOD3, SORBS1,
SPEG, SPOP, SRF, SSC5D, STK38L, STON1, STON1-GTF2A1L, SVIL, SYDE1, SYDE2, SYNM, SYNPO2, TACR2, TAGLN, TBC1D1, TCF7L1, TEAD2, TEAD3, TES, TGFB1I1, TGFBR1, TLN1, TMEM109, TMEM200B, TMEM252,
TMEM47, TNFSF12, TNRC18, TNS1, TOR1AIP1, TPCN2, TPM1, TPM2, TRAF5, TRIOBP, TRMT61A, TSHZ3, TSPAN2, TTC23, TWSG1, UBE2Q2, UNC45A, USP3-AS1, VCL, WDR1, WFDC1, WWTR1, ZC4H2, ZEB1
